Organism: Caenorhabditis elegans
Source: WormBase phenotype annotations

Genes whose perturbation gives this phenotype (7):
- ehn-2: (allele) WBPaper00001423
- glp-1 (glp-1/Notch intracellular domain): (allele) WBPaper00001423
- lag-1 (Suppressor of hairless protein homolog): (allele) WBPaper00001423
- lag-2 (Protein lag-2): (allele) WBPaper00001423
- lat-1 (Latrophilin-like protein 1): (allele) WBPaper00035406
- sel-8 (Protein lag-3): (RNAi) WBPaper00004207
- vab-10 (Calponin-homology (CH) domain-containing protein;GAR domain-containing protein;Microtubule-actin cross-linking factor 1;Nesprin-1;Spectrin beta chain): (allele) WBPaper00038193

Phenotype: nose twisted
The extreme anterior part of the body appears distorted, usually due to uncharacteristic winding.
Identifier: WBPhenotype:0001099
Parent terms: is a nose morphology variant
